DrugBank Drug Targets
Organism: Homo sapiens
Source: Harmonizome
Sets of proteins targeted by drugs by manual literature curation

## N-{2-methyl-5-[(6-phenylpyrimidin-4-yl)amino]phenyl}methanesulfonamide
Genes: BACE1

## 2-(6-CHLORO-3-{[2,2-DIFLUORO-2-(1-OXIDO-2-PYRIDINYL)ETHYL]AMINO}-2-OXO-1(2H)-PYRAZINYL)-N-[(2-FLUOROPHENYL)METHYL]ACETAMIDE
Genes: F2

## Alpha-L-Methyl-Fucose
Genes: MBL2

## AMD-070
Genes: CCR5, CXCR4

## 4-Oxo-2-Phenylmethanesulfonyl-Octahydro-Pyrrolo[1,2-a]Pyrazine-6-Carboxylic Acid [1-(N-Hydroxycarbamimidoyl)-Piperidin-4-Ylmethyl]-Amide
A pyrrolopyrazine that has formula C22H32N6O5S. (Chemical Entities of Biological Interest Ontology, CHEBI_41126)
Genes: F2

## 4-(4-STYRYL-PHENYLCARBAMOYL)-BUTYRIC ACID
A dicarboxylic acid monoamide resulting from the formal condensation of one of the carboxyl groups of glutaric acid with the amino group of 4-aminostilbene. (Chemical Entities of Biological Interest Ontology, CHEBI_45573)
Genes: IGHG1, IGKC

## 1-[(2S)-4-(5-BROMO-1H-PYRAZOLO[3,4-B]PYRIDIN-4-YL)MORPHOLIN-2-YL]METHANAMINE
Genes: CHEK1

## Threonine Derivative
An amino acid derivative resulting from reaction of threonine at the amino group or the carboxy group, or from the replacement of any hydrogen of threonine by a heteroatom. The definition normally excludes peptides containing threonine residues. (Chemical Entities of Biological Interest Ontology, CHEBI_26987)
Genes: PAM

## 6-(Oxalyl-Amino)-1h-Indole-5-Carboxylic Acid
Genes: PTPN1

## (2S)-2-[3-(AMINOMETHYL)PHENYL]-3-{(R)-HYDROXY[(1R)-2-METHYL-1-{[(3-PHENYLPROPYL)SULFONYL]AMINO}PROPYL]PHOSPHORYL}PROPANOIC ACID
Genes: CPB1

## 1-(6-CYANO-3-PYRIDYLCARBONYL)-5',8'-DIFLUOROSPIRO[PIPERIDINE-4,2'(1'H)-QUINAZOLINE]-4'-AMINE
Genes: NOS2

## (5R)-2-[(2-fluorophenyl)amino]-5-(1-methylethyl)-1,3-thiazol-4(5H)-one
Genes: HSD11B1

## N-[amino(imino)methyl]-2-[2-(2-chlorophenyl)-4-(4-propoxyphenyl)-3-thienyl]acetamide
Genes: BACE1

## [1-(6-{6-[(1-methylethyl)amino]-1H-indazol-1-yl}pyrazin-2-yl)-1H-pyrrol-3-yl]acetic acid
Genes: CSNK2A2

## 4-{4-[(5-hydroxy-2-methylphenyl)amino]quinolin-7-yl}-1,3-thiazole-2-carbaldehyde
Genes: MAPK14

## Butanoic Acid
A four-carbon straight-chain saturated fatty acid. (Chemical Entities of Biological Interest Ontology, CHEBI_30772)
Genes: BCHE

## Monoisopropyl Ester Phosphonic Acid Group
Genes: BCHE

## R-3-FLUORO-4-[2-HYDROXY-2-(5,5,8,8-TETRAMETHYL-5,6,7,8,-TETRAHYDRO-NAPHTALEN-2-YL)-ACETYLAMINO]-BENZOIC ACID
Genes: RARG

## 6-(4-{(1S,2S)-2-AMINO-1-[(DIMETHYLAMINO)CARBONYL]-3-[(3S)-3-FLUOROPYRROLIDIN-1-YL]-3-OXOPROPYL}PHENYL)-1H-[1,2,4]TRIAZOLO[1,5-A]PYRIDIN-4-IUM
Genes: DPP4

## Trans-6-(2-Phenylcyclopropyl)-Naphthalene-2-Carboxamidine
Genes: PLAU

## 5-N-Allyl-Arginine
Genes: NOS1

## 5-{[(4-AMINO-3-CHLORO-5-FLUOROPHENYL)SULFONYL]AMINO}-1,3,4-THIADIAZOLE-2-SULFONAMIDE
A thiadiazole that has formula C8H7ClFN5O4S3. (Chemical Entities of Biological Interest Ontology, CHEBI_47065)
Genes: CA2

## N4-HYDROXY-2-ISOBUTYL-N1-(9-OXO-1,8-DIAZA-TRICYCLO[10.6.1.013,18]NONADECA-12(19),13,15,17-TETRAEN-10-YL)-SUCCINAMIDE
Genes: MMP7

## 4-{[(2S)-3-(tert-butylamino)-2-hydroxypropyl]oxy}-3H-indole-2-carbonitrile
Genes: ADRB1

## 2-{[4-(1-methyl-4-pyridin-4-yl-1H-pyrazol-3-yl)phenoxy]methyl}quinoline
Genes: PDE10A

## Cholesterol-Sulfate
A steroid sulfate that has formula C27H46O4S. (Chemical Entities of Biological Interest Ontology, CHEBI_41321)
Genes: RORA

## (2S,3S)-3-FORMYL-2-({[(4-NITROPHENYL)SULFONYL]AMINO}METHYL)PENTANOIC ACID
Genes: CELA1

## 5-[4-(DIMETHYLAMINO)PHENYL]-6-[(6-MORPHOLIN-4-YLPYRIDIN-3-YL)ETHYNYL]PYRIMIDIN-4-AMINE
An aminopyridine that has formula C23H24N6O. (Chemical Entities of Biological Interest Ontology, CHEBI_40297)
Genes: ADK

## (1S,3R,6S)-4-oxo-6-{4-[(2-phenylquinolin-4-yl)methoxy]phenyl}-5-azaspiro[2.4]heptane-1-carboxylic acid
Genes: ADAM17

## 2-AMINO-4-FLUORO-5-[(1-METHYL-1H-IMIDAZOL-2-YL)SULFANYL]-N-(1,3-THIAZOL-2-YL)BENZAMIDE
An imidazole that has formula C14H12FN5OS2. (Chemical Entities of Biological Interest Ontology, CHEBI_44132)
Genes: GCK

